Organism: Drosophila melanogaster
Source: Gene Ontology annotations
Aspect: molecular function
Evidence codes: IEA electronic annotation; IMP mutant phenotype

Genes annotated directly (1):
- phr (photorepair): enables, IEA

Shown not to apply (1):
- cry (cryptochrome): enables, IMP PMID:10063806

Further genes annotated to more specific terms (1):
phr6-4

GO term: DNA photolyase activity
Catalysis of the repair of a photoproduct resulting from ultraviolet irradiation of two adjacent pyrimidine residues in DNA.
Identifier: GO:0003913
Parent terms: is a carbon-carbon lyase activity; is a catalytic activity, acting on DNA
Child terms with annotated genes: deoxyribodipyrimidine photo-lyase activity (2)
